Organism: Homo sapiens
Source: Human Protein Atlas

Genes (411):
LYAR, GZMM, POLR3A, SERINC3, PML, TNFRSF14, C8G, SMPDL3B, TRIM26, HEXIM1, CYBC1, LCN2, MSRB1, DDX1, SFPQ, MX2, MEFV, UAP1, IL23A, C2, RIGI, HMGB3, IRGM, DDX60, AIM2,
IL27, ARID5A, TIRAP, TRGV9, FCN2, NAIP, POLR3C, MBL2, N4BP1, APOBEC3C, HMGB2, FCER1G, SH2D1A, IL17RA, KLRC2, CYLD, TRGV5, TLR10, DDX3X, ZDHHC5, MARCO, CFD, C1QC, PLD4, GPER1,
TRGV4, CCDC92, PARP9, TRIM25, SMIM30, EIF2AK2, HTN3, IL36B, MIF, MASP2, PARP1, SLAMF6, OAS3, WRNIP1, TRIM13, TREM1, ADGRB1, OPTN, BTK, ZNFX1, SLC46A2, FCGR1A, ITGAM, NLRP10, IFI27,
STING1, C3, CLEC4A, CD160, S100A9, POLR3H, UNC93B1, TLR8, IRF3, KLRK1, SERINC5, DHX9, FCN1, NMB, HLA-C, LY9, PGLYRP1, CR2, ADARB1, TRDV2, C4A, ILRUN, ARG2, USP27X, C8B,
RNF166, IL36G, PIK3CD, DCST1, SH2D1B, HMGB1, NLRP2B, CLEC4M, IFIT1, SLAMF1, APOBEC3D, RNF135, NLRC4, INAVA, GAPDH, ATP1B1, POLR3K, C4B, IFITM2, IRAK1, POLR3F, RIPK2, CLEC10A, CLU, POLR3B,
SPON2, IRF1, TLR7, C9, PGLYRP4, NLRX1, GBP5, CD46, TRGV3, SARM1, RNF185, SIRT2, SSC5D, PSPC1, UMOD, CFI, UBL7, METTL3, OTUD4, ARHGEF2, MAP4K2, CFB, C5, FGA, GBP1,
TRIM65, GBP4, PLA2G2F, TBK1, PRKD1, TIPE2, C4BPA, JAK2, F2RL1, TLR6, XRCC5, DHX16, TLR9, MFHAS1, TRIM23, C7, SYK, APOBEC3H, IRF5, HK1, MST1R, GBP2, GP2, GSDMD, MX1,
CD1D, LY96, CGAS, NMI, ISG15, SEC14L1, MMP3, JAK3, ZBP1, C4BPB, DHX58, IFIT3, ZBTB1, IRF7, CLEC7A, TRDV1, C1S, CACTIN, IL17F, GBP3, FCN3, PELI3, TASL, TTLL12, CASP4,
TRIM29, TRAF4, TRIM62, NLRP1, TRIL, PSTPIP1, TMEM120A, TIFA, GATA3, USP44, APOBEC3F, AKIRIN2, VSIG4, CRCP, LILRA4, SLC15A2, CSF1R, SAMD9, CR1, CHID1, DDX21, C8A, AKAP8, YTHDF2, CD244,
NLRC5, CARD8, KLRD1, ADAR, IL1RAP, SKP2, IFITM1, BCL10, RBM14, OASL, POLR3E, CLEC5A, OAS1, PRDM1, CLEC4D, OXGR1, TMEM43, TRIM5, OTULIN, HVCN1, TLR2, COLEC11, TRIM8, LACC1, PYDC2,
PPP6C, HAVCR2, BST2, TRIM38, TTC4, HCK, C1RL, DAB2IP, NOD2, IFIH1, MCOLN2, POLR3G, LILRA5, APOBEC3G, IRAK4, N4BP3, TMEM45B, C6, TMEM33, SUSD4, PADI4, HLA-E, ZC3HAV1, USP14, NOD1,
BPI, CLEC4E, CD55, DHX15, SAMHD1, DHX36, G3BP1, ZNF683, NAGK, MASP1, TMEM106A, CSF1, CAMP, TRIM14, PYCARD, LGR4, CNPY3, IL23R, LGALS3, NLRP2, SENP7, MORC3, CARD9, USP29, KLRF1,
TBKBP1, TRIM31, TLR4, LILRA2, CD180, TMED1, NR1H4, SLAMF7, NLRP9, HERC5, SPIRE1, CFH, IL17A, IFIT2, ZDHHC18, BPIFB1, FGR, SLC15A3, NONO, IFIT5, HLA-B, CD84, TRIM4, PLPP6, SETD2,
ENDOD1, DTX3L, ISG20, TARM1, KLRC1, TLR1, OAS2, ANXA1, HLA-A, TRIM56, APOBEC3B, S100A12, ARG1, APOBEC3A, POLR3D, IFI16, TRDV3, LYN, ZCCHC3, PRKDC, CD14, TRGV2, ANKRD17, ALPK1, CD209,
CLEC4C, MATR3, ECSIT, BPIFA1, GBP6, NEURL3, ACOD1, BPIFC, XRCC6, TAX1BP1, TLR3, PCBP2, SIGLEC10, DEFA5, TICAM1, PGLYRP3, CD6, S100A8, SFTPD, MYD88, IL36A, PARP14, LBP, GBP7, TOLLIP,
NLRP6, RSAD2, IL36RN, KAT5, TRGV8, MR1, AXL, C1QBP, TLR5, G3BP2, SLPI, STMP1, MAVS, IFI6, PQBP1, TREML4, C1QA, IFITM3, CX3CR1, KLRG1, CFP, MPEG1, IL36R, TICAM2, ITCH,
MAP3K5, RNASET2, FGB, DEFA6, FADD, RIOK3, IL34, IFI35, SLC15A4, LY86, CLEC6A

Gene class: Innate immunity
